positive regulation of T cell tolerance induction
Mus musculus, Gene Ontology annotations

Any process that activates or increases the frequency, rate, or extent of T cell tolerance induction.

Identifier: GO:0002666
Synonyms: positive regulation of T lymphocyte tolerance induction; positive regulation of T-cell tolerance induction; positive regulation of T-lymphocyte tolerance induction; up regulation of T cell tolerance induction; up-regulation of T cell tolerance induction; upregulation of T cell tolerance induction
Parent terms: is a positive regulation of tolerance induction; is a regulation of T cell tolerance induction
Regulates: positively regulates T cell tolerance induction
Child terms with annotated genes: positive regulation of T cell anergy (5); positive regulation of peripheral T cell tolerance induction (1)
Aspect: biological process
Evidence codes: IMP mutant phenotype

Genes annotated directly (3):
- Foxp3 (forkhead box P3): acts upstream of or within, IMP (positively regulates T cell tolerance induction) PMID:16945588
- Ido1 (indoleamine 2,3-dioxygenase 1): acts upstream of or within, IMP PMID:9712583
- Tgfbr2 (transforming growth factor, beta receptor II): acts upstream of or within, IMP PMID:16973387

Further genes annotated to more specific terms (4):
Cblb, Cd3e, Itch, Nr5a2
